# FOXA1 (forkhead box A1)

Organism: Homo sapiens
Source: ChEA3 tissue library, other lower GI
Content: genes co-expressed with the factor in samples of this tissue

Co-expressed genes (300):
INSM1, CHGA, NCAM1, FGFR3, C2orf72, PAX4, ISX, CEBPA, SCGN, SYT13, LRATD1, PLEKHA6, ARID3A, GATA6, FOXF2, FEV, RFLNA, HEPACAM2, HNF4A, PADI2, HEPH, GPR119, VSTM2A, IGSF3, PITX2,
NEDD4L, NEO1, GPC3, WSCD2, SOX9, NHSL1, DUSP16, ITM2C, CELF3, ERBB3, ARHGEF10L, NOL4L, FRZB, THRB, CASR, NECTIN1, FOXP4, NEURL1, CRYBA2, COL2A1, VSTM2B, NELL1, ERBB2, NEUROD1, KANK4,
PRDM11, PLAGL2, ATP9A, GPR142, TSPAN3, MYORG, CDX2, ALDH18A1, TCF21, IGF2BP1, GRIK4, CHST13, FZD7, CACNA2D2, PLXNA2, CLIC6, TMEM164, SEMA6A, CASK, PIK3C2B, LRP5, SLITRK1, FOXA3, ACVR1B, RIMS3,
AKAP1, MYT1, SLC39A5, PCSK1, MTMR11, FGFR4, ATP8B1, SCG2, AMACR, PPIAP22, CNNM4, GDNF, PTPRF, MNX1, NEUROG3, POF1B, RP1-161N10.1, GALNT8, IL22RA1, TSPAN7, ZFTA, B3GNT3, GOLIM4, SLC27A2, USH1C,
AC009014.3, GALNT12, PLEKHG6, HMGCS2, F2RL1, ALDH1B1, POFUT1, EPHB2, LMX1A, CAMK2N1, RNF128, HNF1A, NET1, WIF1, CHGB, PPP1R12B, MYO1D, ST14, SH3BGRL2, SLC19A3, NOL4, PRDM16, NRARP, ST6GAL1, RPL7P3,
PPP1R1A, MAB21L2, P2RX1, EPPK1, BTBD17, CFTR, SSTR3, REEP1, GCG, CHRM3, NYNRIN, CDH17, IGLON5, IGSF9B, SCN4B, GPR148, IGSF1, EFNA2, XK, JPH2, IGF2BP2, PDE3A, BCAS1, ABR, CDHR5,
BAHCC1, NKX2-3, SLC6A7, SUCLG2, NEURL1B, TRPC7, REG4, NELL2, IRF2BP2, ZNF827, VAV3, TUBB2B, GYG2, VIL1, SHISA7, F7, CRACD, GALNT5, RAP1BP1, SIPA1L3, FOXO6, SULT1E1, HNRNPA3P16, DHRS7C, FLRT3,
SSTR5, SEMA4G, KLF5, MUC17, PVR, ACSS1, EGF, MTSS1, PTK2B, PRXL2B, MYRF, PARP1P1, CPLX2, TMEM45B, KBTBD11, FMO1, PITX1, SLC22A23, KIF1A, GATA5, IGDCC4, PHOX2B, EPHX2, MYOM3, C3orf70,
SLITRK3, HMX3, RIMS4, ZFPM1, GFRA3, GUCY2C, TJP2, FNDC1, MYH14, MYO7A, ADGRB2, DOK4, PKLR, ENC1, STARD10, NIPAL1, CACNA1E, C1QL2, SATB1, RSPO2, CMIP, OSBP2, DTX4, ATRN, LTA4H,
DMD, ITGA9, ATP8A1, HMX2, GCNT1, COLEC12, CHP2, OPCML, ANKRD63, TRIM71, SLC9A3, PLPPR3, TRIM21, CGN, ACTL6B, DDC, PGM1, MAPK13, TAGLN3, FARP2, EEF1A1P5, LGALS4, GRIK5, LGALS2, CPE,
MYO7B, RAVER2, ANKS4B, SORBS1, UCN3, MAMDC4, ZNF536, CAMSAP3, SPTBN1, TRIL, NYAP1, LCN9, PIEZO2, AMN, WNK2, PLA2G12B, TSPAN6, NACA3P, EFNB1, POU3F4, OR52K3P, SSXP10, RET, AC005014.5, TLN2,
CLIC1P1, DUSP26, NPY4R2, KCNS3, RP3-407E4.3, MUC13, ELAVL4, CRKL, THRA, RP11-350D17.3, MUC2, ITLN1, FOXL1, EPCAM, MMP15, PRAG1, CIB2, TLE3, PPARA, ESPN, DSP, NLRP14, NPNT, CMTM4, RP11-524L6.2
